Organism: Homo sapiens
Source: miEAA, MNDR precursor

microRNAs (524):
hsa-mir-19b-1, hsa-mir-302d, hsa-mir-514a-1, hsa-mir-375, hsa-mir-210, hsa-mir-605, hsa-mir-1207, hsa-mir-493, hsa-mir-196a-2, hsa-mir-523, hsa-mir-217, hsa-mir-660, hsa-mir-483, hsa-mir-302b, hsa-mir-193a, hsa-mir-297, hsa-mir-1233-1, hsa-mir-153-1, hsa-mir-107, hsa-mir-183, hsa-mir-3148, hsa-mir-320c-1, hsa-mir-941-1, hsa-mir-658, hsa-mir-624,
hsa-mir-193b, hsa-mir-3151, hsa-mir-134, hsa-mir-524, hsa-mir-617, hsa-mir-15a, hsa-mir-24-2, hsa-mir-522, hsa-mir-506, hsa-mir-1469, hsa-let-7a-3, hsa-mir-642b, hsa-mir-218-2, hsa-mir-490, hsa-mir-34c, hsa-mir-4306, hsa-mir-527, hsa-mir-1183, hsa-mir-520e, hsa-mir-510, hsa-mir-647, hsa-mir-1249, hsa-mir-3186, hsa-mir-181a-2, hsa-mir-1322,
hsa-mir-22, hsa-mir-374a, hsa-mir-136, hsa-mir-499a, hsa-mir-301b, hsa-let-7f-1, hsa-mir-1909, hsa-mir-33b, hsa-mir-3130-2, hsa-mir-23b, hsa-let-7c, hsa-mir-195, hsa-mir-197, hsa-mir-146b, hsa-mir-222, hsa-mir-103b-1, hsa-mir-487b, hsa-mir-17, hsa-mir-640, hsa-mir-10b, hsa-mir-518e, hsa-mir-516b-1, hsa-mir-1234, hsa-mir-198, hsa-mir-548a-3,
hsa-mir-302a, hsa-mir-215, hsa-mir-29b-2, hsa-mir-320b-1, hsa-mir-760, hsa-mir-214, hsa-mir-518f, hsa-mir-34b, hsa-mir-142, hsa-mir-96, hsa-mir-516a-1, hsa-mir-124-1, hsa-mir-9-2, hsa-mir-190a, hsa-mir-509-2, hsa-mir-602, hsa-mir-337, hsa-mir-596, hsa-mir-382, hsa-mir-181c, hsa-mir-320e, hsa-mir-518c, hsa-mir-570, hsa-mir-551a, hsa-mir-3940,
hsa-mir-425, hsa-mir-591, hsa-mir-612, hsa-mir-629, hsa-mir-874, hsa-mir-519c, hsa-mir-526a-2, hsa-mir-661, hsa-mir-1302-1, hsa-mir-550b-1, hsa-mir-221, hsa-mir-367, hsa-mir-449c, hsa-mir-518a-2, hsa-mir-372, hsa-mir-200c, hsa-mir-521-2, hsa-mir-638, hsa-mir-3196, hsa-mir-30b, hsa-mir-25, hsa-mir-205, hsa-mir-19a, hsa-mir-622, hsa-mir-571,
hsa-mir-1-1, hsa-mir-135a-2, hsa-mir-616, hsa-mir-186, hsa-mir-208a, hsa-mir-513c, hsa-mir-552, hsa-mir-1827, hsa-mir-129-1, hsa-mir-455, hsa-mir-127, hsa-mir-3130-1, hsa-mir-302c, hsa-mir-922, hsa-mir-1202, hsa-mir-370, hsa-mir-376b, hsa-mir-938, hsa-mir-500b, hsa-mir-20b, hsa-mir-148b, hsa-mir-451a, hsa-mir-378f, hsa-mir-595, hsa-mir-758,
hsa-mir-633, hsa-mir-525, hsa-mir-320c-2, hsa-mir-1296, hsa-mir-338, hsa-mir-106a, hsa-mir-7-1, hsa-mir-544b, hsa-mir-196b, hsa-mir-610, hsa-mir-199a-1, hsa-mir-190b, hsa-mir-1245a, hsa-mir-512-1, hsa-mir-362, hsa-mir-765, hsa-mir-101-2, hsa-mir-296, hsa-mir-105-1, hsa-mir-1228, hsa-mir-650, hsa-mir-299, hsa-mir-655, hsa-mir-621, hsa-mir-409,
hsa-mir-663a, hsa-mir-378e, hsa-mir-942, hsa-mir-1302-3, hsa-mir-504, hsa-mir-208b, hsa-mir-492, hsa-mir-149, hsa-mir-328, hsa-mir-519d, hsa-mir-378d-1, hsa-mir-7-2, hsa-mir-583, hsa-mir-450a-1, hsa-mir-539, hsa-mir-1290, hsa-mir-21, hsa-mir-339, hsa-mir-548a-1, hsa-mir-326, hsa-mir-718, hsa-mir-376c, hsa-mir-449a, hsa-mir-29c, hsa-mir-485,
hsa-mir-329-2, hsa-mir-26a-2, hsa-mir-518b, hsa-mir-500a, hsa-mir-103a-1, hsa-mir-642a, hsa-mir-144, hsa-mir-345, hsa-mir-331, hsa-mir-133a-2, hsa-mir-544a, hsa-mir-520a, hsa-mir-92a-1, hsa-mir-211, hsa-mir-567, hsa-mir-194-2, hsa-mir-196a-1, hsa-mir-1302-2, hsa-mir-1299, hsa-mir-3179-1, hsa-mir-384, hsa-mir-657, hsa-mir-301a, hsa-mir-191, hsa-mir-126,
hsa-mir-20a, hsa-mir-99b, hsa-mir-1471, hsa-mir-33a, hsa-mir-637, hsa-mir-603, hsa-mir-378d-2, hsa-mir-572, hsa-mir-147b, hsa-mir-505, hsa-mir-1285-2, hsa-mir-100, hsa-mir-200a, hsa-mir-154, hsa-mir-1256, hsa-mir-1302-4, hsa-mir-106b, hsa-mir-513a-2, hsa-mir-449b, hsa-mir-105-2, hsa-mir-323a, hsa-mir-519e, hsa-mir-424, hsa-mir-146a, hsa-mir-374b,
hsa-mir-636, hsa-mir-4257, hsa-mir-1293, hsa-mir-32, hsa-mir-1305, hsa-mir-200b, hsa-mir-138-2, hsa-mir-1285-1, hsa-mir-1233-2, hsa-mir-509-3, hsa-mir-302f, hsa-mir-1323, hsa-mir-361, hsa-mir-335, hsa-mir-24-1, hsa-mir-28, hsa-mir-27a, hsa-mir-515-1, hsa-mir-130b, hsa-mir-7-3, hsa-mir-30d, hsa-mir-18a, hsa-mir-590, hsa-mir-92b, hsa-mir-1275,
hsa-mir-320d-1, hsa-mir-152, hsa-mir-29a, hsa-mir-151a, hsa-mir-608, hsa-mir-885, hsa-mir-16-1, hsa-mir-564, hsa-mir-518a-1, hsa-mir-320b-2, hsa-mir-548c, hsa-mir-10a, hsa-mir-223, hsa-mir-766, hsa-mir-9-3, hsa-mir-744, hsa-mir-422a, hsa-mir-124-3, hsa-mir-148a, hsa-mir-550a-3, hsa-mir-18b, hsa-mir-548d-1, hsa-mir-34a, hsa-mir-16-2, hsa-mir-487a,
hsa-mir-188, hsa-mir-614, hsa-mir-507, hsa-mir-3163, hsa-mir-153-2, hsa-mir-363, hsa-mir-323b, hsa-mir-421, hsa-mir-137, hsa-mir-502, hsa-mir-378h, hsa-mir-1-2, hsa-mir-378g, hsa-mir-601, hsa-mir-512-2, hsa-mir-184, hsa-mir-1266, hsa-mir-128-2, hsa-mir-652, hsa-mir-3179-2, hsa-mir-132, hsa-mir-767, hsa-mir-320d-2, hsa-mir-489, hsa-mir-125b-2,
hsa-mir-181a-1, hsa-mir-411, hsa-mir-1227, hsa-mir-1303, hsa-mir-513a-1, hsa-mir-1297, hsa-mir-95, hsa-mir-140, hsa-mir-548b, hsa-mir-498, hsa-mir-615, hsa-mir-103b-2, hsa-mir-30c-2, hsa-mir-503, hsa-mir-378b, hsa-mir-450a-2, hsa-mir-432, hsa-mir-150, hsa-mir-526b, hsa-mir-23a, hsa-mir-1179, hsa-mir-2861, hsa-mir-1915, hsa-mir-599, hsa-mir-495,
hsa-mir-519a-2, hsa-let-7f-2, hsa-mir-1302-7, hsa-mir-212, hsa-mir-320a, hsa-mir-1301, hsa-mir-1302-6, hsa-mir-708, hsa-mir-550b-2, hsa-mir-340, hsa-mir-592, hsa-mir-218-1, hsa-mir-632, hsa-mir-569, hsa-mir-103a-2, hsa-mir-429, hsa-mir-181b-1, hsa-mir-377, hsa-mir-628, hsa-mir-509-1, hsa-mir-92a-2, hsa-mir-151b, hsa-mir-1229, hsa-mir-124-2, hsa-mir-31,
hsa-mir-122, hsa-mir-216a, hsa-mir-194-1, hsa-mir-517c, hsa-mir-204, hsa-mir-30e, hsa-mir-133b, hsa-mir-671, hsa-mir-1260a, hsa-mir-143, hsa-mir-575, hsa-mir-27b, hsa-mir-520b, hsa-mir-517a, hsa-mir-625, hsa-mir-711, hsa-mir-1231, hsa-mir-145, hsa-mir-199b, hsa-mir-329-1, hsa-mir-381, hsa-mir-561, hsa-mir-431, hsa-mir-520f, hsa-mir-346,
hsa-mir-369, hsa-mir-139, hsa-mir-298, hsa-mir-1246, hsa-mir-125a, hsa-mir-324, hsa-mir-1302-8, hsa-mir-1245b, hsa-mir-181d, hsa-mir-519a-1, hsa-mir-659, hsa-mir-494, hsa-mir-135b, hsa-mir-302e, hsa-mir-593, hsa-mir-9-1, hsa-mir-202, hsa-mir-448, hsa-mir-497, hsa-mir-155, hsa-mir-550a-1, hsa-mir-376a-2, hsa-mir-199a-2, hsa-mir-365a, hsa-mir-378i,
hsa-mir-598, hsa-let-7a-1, hsa-mir-423, hsa-mir-452, hsa-mir-410, hsa-mir-128-1, hsa-mir-516b-2, hsa-mir-133a-1, hsa-mir-508, hsa-mir-93, hsa-mir-378a, hsa-mir-181b-2, hsa-mir-520d, hsa-mir-206, hsa-mir-514a-3, hsa-mir-371a, hsa-mir-532, hsa-mir-454, hsa-mir-1181, hsa-mir-542, hsa-mir-141, hsa-mir-574, hsa-mir-129-2, hsa-mir-138-1, hsa-mir-2355,
hsa-mir-135a-1, hsa-mir-1224, hsa-mir-646, hsa-mir-499b, hsa-mir-187, hsa-mir-1271, hsa-mir-29b-1, hsa-mir-520c, hsa-mir-520g, hsa-mir-373, hsa-mir-379, hsa-mir-1302-5, hsa-mir-491, hsa-mir-30a, hsa-let-7a-2, hsa-mir-26a-1, hsa-mir-520h, hsa-mir-548d-2, hsa-mir-675, hsa-mir-98, hsa-mir-584, hsa-mir-26b, hsa-mir-216b, hsa-mir-513b, hsa-mir-484,
hsa-mir-325, hsa-mir-519b, hsa-mir-378c, hsa-mir-192, hsa-mir-342, hsa-mir-182, hsa-mir-383, hsa-mir-557, hsa-mir-1273c, hsa-mir-300, hsa-mir-147a, hsa-mir-185, hsa-mir-1286, hsa-mir-944, hsa-mir-19b-2, hsa-mir-99a, hsa-mir-577, hsa-mir-130a, hsa-mir-101-1, hsa-mir-30c-1, hsa-mir-526a-1, hsa-mir-451b, hsa-mir-941-4, hsa-mir-450b, hsa-mir-2110,
hsa-mir-663b, hsa-mir-648, hsa-mir-224, hsa-mir-873, hsa-mir-125b-1, hsa-mir-3179-3, hsa-mir-514a-2, hsa-mir-330, hsa-mir-668, hsa-mir-516a-2, hsa-mir-501, hsa-mir-376a-1, hsa-mir-550a-2, hsa-mir-630, hsa-mir-941-3, hsa-mir-521-1, hsa-mir-433, hsa-mir-488, hsa-mir-515-2, hsa-mir-548a-2, hsa-mir-933, hsa-mir-1258, hsa-mir-15b, hsa-mir-365b

microRNA set: Influenza
